dystroglycan binding (GO:0002162)
Homo sapiens, miEAA, GO Annotations indirect mature

microRNAs (143):
hsa-miR-21-5p hsa-miR-223-5p hsa-miR-15a-5p hsa-miR-222-3p hsa-miR-4446-5p hsa-miR-6803-5p hsa-miR-493-3p hsa-let-7i-5p hsa-miR-19b-2-5p hsa-miR-2113 hsa-miR-504-5p hsa-miR-548as-3p hsa-miR-196a-5p hsa-miR-4458 hsa-miR-4323 hsa-miR-548d-3p hsa-miR-6838-3p hsa-miR-6751-5p hsa-miR-2052 hsa-miR-8065 hsa-miR-892c-3p hsa-miR-1205 hsa-miR-548z hsa-miR-34a-5p hsa-miR-6809-5p
hsa-miR-490-3p hsa-miR-661 hsa-miR-15b-5p hsa-miR-3119 hsa-miR-6511b-5p hsa-miR-383-3p hsa-miR-511-3p hsa-miR-4654 hsa-miR-3065-3p hsa-let-7f-5p hsa-miR-541-3p hsa-miR-520g-3p hsa-miR-6722-3p hsa-miR-548h-3p hsa-miR-6504-3p hsa-miR-6132 hsa-miR-6754-5p hsa-miR-19b-1-5p hsa-miR-4769-5p hsa-miR-6752-5p hsa-miR-1909-3p hsa-miR-4531 hsa-miR-5010-3p hsa-miR-6818-5p hsa-miR-4434
hsa-miR-5703 hsa-miR-31-5p hsa-miR-4708-3p hsa-miR-574-5p hsa-miR-4500 hsa-miR-6836-5p hsa-let-7a-5p hsa-miR-4270 hsa-miR-3650 hsa-miR-8068 hsa-miR-1321 hsa-miR-210-3p hsa-let-7c-5p hsa-miR-559 hsa-miR-637 hsa-miR-297 hsa-miR-548bb-3p hsa-miR-3613-3p hsa-miR-561-3p hsa-miR-4632-3p hsa-miR-335-5p hsa-miR-197-3p hsa-miR-8485 hsa-miR-7110-5p hsa-miR-155-5p
hsa-miR-6867-5p hsa-miR-6811-5p hsa-miR-6842-5p hsa-miR-3960 hsa-miR-4467 hsa-miR-98-5p hsa-miR-186-3p hsa-miR-6799-5p hsa-let-7g-5p hsa-miR-1-3p hsa-miR-370-5p hsa-miR-130b-5p hsa-let-7e-5p hsa-miR-4516 hsa-miR-16-5p hsa-miR-3911 hsa-miR-320b hsa-miR-7151-3p hsa-miR-320a-3p hsa-miR-500b-3p hsa-miR-125b-5p hsa-miR-21-3p hsa-miR-4456 hsa-miR-9-3p hsa-miR-644a
hsa-miR-7847-3p hsa-miR-4320 hsa-miR-4756-5p hsa-miR-195-5p hsa-miR-147a hsa-miR-656-5p hsa-miR-567 hsa-miR-19a-5p hsa-miR-382-3p hsa-miR-3974 hsa-miR-4455 hsa-miR-1283 hsa-miR-1193 hsa-miR-3620-3p hsa-miR-6852-5p hsa-miR-5089-5p hsa-miR-6835-5p hsa-miR-4693-5p hsa-miR-548p hsa-miR-6769b-5p hsa-miR-6769a-5p hsa-miR-6499-3p hsa-miR-122b-3p hsa-miR-4766-3p hsa-miR-6871-3p
hsa-miR-7851-3p hsa-miR-92a-2-5p hsa-miR-4700-3p hsa-miR-4739 hsa-miR-5003-5p hsa-let-7d-5p hsa-miR-4441 hsa-miR-6507-3p hsa-miR-4758-3p hsa-miR-548ac hsa-miR-6770-5p hsa-let-7b-5p hsa-miR-654-5p hsa-miR-452-5p hsa-miR-4676-3p hsa-miR-520h hsa-miR-3973 hsa-miR-8072
